Organism: Schizosaccharomyces pombe
Source: PomBase single-locus phenotype annotations

Genes whose perturbation gives this phenotype (1):
- arh1 (mitochondrial): arh1-A28G (amino_acid_mutation, Not assayed or wild type, Enzyme assay data) PMID:18399988

Phenotype: increased FAD binding
A molecular function phenotype in which occurrence of FAD binding by a gene product (usually a protein) in a mutant is increased. The affected gene product may be encoded by the mutated gene, or by a different gene.
Identifier: FYPO:0006435
Synonyms: increased oxidized flavin adenine dinucleotide binding
Parent terms: is a abnormal molecular function; is a binding phenotype
